Organism: Caenorhabditis elegans
Source: Gene Ontology annotations
Aspect: cellular component
Evidence codes: IBA biological aspect of ancestor

Genes annotated directly (1):
- isy-1 (Protein isy-1): part of, IBA

Further genes annotated to more specific terms (1):
- prp-18 (Pre-mRNA-splicing factor 18)

GO term: post-spliceosomal complex
A spliceosomal complex that is formed following the second splicing event and contains the spliced product, the excised intron, and three snRNPs, including U5.
Identifier: GO:0071020
Parent terms: is a spliceosomal complex
Child terms with annotated genes: U2-type post-spliceosomal complex (1)
